CRCP (Homo sapiens): relations recorded in MSigDB transcription factor motif sets

CRCP has its expression controlled by CEBPA; CEBPB; ELK1; NF1.